# NuA4 histone acetyltransferase complex binding

Organism: Macaca mulatta
Source: Gene Ontology annotations
Aspect: molecular function
Evidence codes: IEA electronic annotation

Binding to a NuA4 histone acetyltransferase complex.

Genes annotated directly (1):
- MBTD1 (mbt domain containing 1): enables, IEA

Identifier: GO:0062060
Parent terms: is a protein-containing complex binding
